Organism: Homo sapiens
Source: Enrichr library Rummagene signatures
Set type: gene sets mined from supplementary tables of open-access papers
Resource: https://rummagene.com/

Labelled down (292):
KCNQ2, SLC5A6, SLC12A8, SCN2B, SCN9A, SCN8A, OTOP2, SLC15A4, KCND1, FXYD2, ATP5F1EP2, SLC24A5, KCNH5, KCNJ2, GRIK5, SLC6A11, SLC33A2, KCNK2, ATP5MGL, ATP5MG, SLC9A5, KCNIP1, SLC11A1, GRIK4, ATP1B3,
KCNU1, SLC45A1, KCNA2, SLC5A11, LRRC55, SLC12A2, KCNJ8, NNT, COX7B, KCNE4, KCNJ9, SCN3B, ATP1A3, SLC13A5, SLC8A1, KCNF1, KCNK6, TRPM2, SCN4B, SLC9A3, COX7A2P2, HCN3, ATP6V1C1, SLC2A8, KCNK9,
SLC4A7, ATP5F1D, ATP5MC2, COX15, CYB5A, KCNC4, ATP5PD, SLC9A9, SLC2A6, KCNN3, SCNN1A, ATP6V0A1, KCNA1, SLC9A4, TMEM38A, KCNIP2, COXFA4, KCNE5, SLC4A10, COX6B1, SLC8A3, SLC6A20, ATP6V1A, ATP2C2, ATP6V1G1,
SLC17A7, KCNK10, ATP1A1, ATP2C1, ATP6V0A2, CLCN4, ATP6V0D1, SLC24A3, SLC18A2, KCNJ10, MT-ATP8, SLC13A3, SLC25A3, ATP6V0A4, SLC10A4, ATP2A1, KCNS1, SLC8B1, KCNMB2, ATP5PF, SLC24A4, ATP5MC3, SLC22A3, KCNAB1, SLC12A3,
ATP2A2, KCNC2, SLC32A1, SLC6A13, LETM1, LRRC26, KCNK5, SLC9A8, KCNC1, SLC9D1, COX5A, KCNAB2, SHROOM2, SLC12A6, KCNG1, KCND3, ATP4A, KCNA3, SLC45A3, NALCN, SLC6A6, SLC4A4, COX4I1, KCNJ13, TMEM38B,
COX7A2, ATP6V1D, SLC24A2, KCNJ14, COX8A, SLC20A2, MTMR6, SLC2A13, SLC6A9, ATP5F1E, SCN2A, ATP6V1C2, KCNT1, KCNG2, MT-CO1, SLC13A4, HCN1, KCNJ4, AQP1, KCNB2, SLC1A3, KCNV1, SLC4A8, SLC6A15, SLC2A9,
SLC9A7, KCNIP4, KCNK4, KCNQ3, KCNH2, SLC6A16, SLC15A3, MT-CO3, KCNAB3, SNAP25, ATP6V1H, COXFA4L2, SLC6A1, SLC6A12, SLC5A3, SCN1B, GRIK2, ATP6V0C, SLC33A1, SLC6A7, SLC9B2, SLC23A2, ATP6V0E1, KCNQ5, SLC1A1,
HPN, KCNK1, HCN4, KCNH4, ATP5ME, KCNH8, SLC9A2, TMEM175, SCN5A, KCNN2, SLC5A5, ATP6V0B, MT-CO2, SLC12A9, SCN10A, ATP6V1E1, ASIC4, ATP6V1B2, KCNC3, COX10, COX6A2, KCND2, KCNIP3, KCNH3, SLC36A1,
SLC45A4, ATP5F1A, ATP6AP1, ATP2A3, KCNS3, KCNQ1, ASIC2, KCNA4, ATP6V0E2, KCNN1, KCNJ11, SLC4A11, ATP5F1B, CLCN5, COX7A1, KCNJ3, SLC12A4, COX11, KCNS2, SLC46A1, SLC12A7, KCNT2, SLC2A12, ATP5MC1, COX7A2L,
SLC3A2, ATP1B1, SLC6A17, SLC5A7, KCNK13, KCNJ12, KCNQ4, SCN3A, TCIRG1, KCNH6, SLC2A10, SLC17A5, SURF1, SCN1A, ATP6V1F, COX7C, KCNMB1, SLC38A1, ATP1B2, ATP5F1C, KCNG3, SLC9A1, KCNG4, SLC15A2, CLCN3,
KCNH7, SLC36A2, GRIK1, KCNK12, ATP5PO, SLC11A2, COX6A1, SLC12A5, KCNA6, GRIK3, SLC6A8, SLC20A1, CNNM4, ABCC9, KCNJ16, SLC9A6, HVCN1, KCNH1, COX5B, KCNMA1, SLC41A1, COX6C, KCNJ6, ASIC1, ATP6V1G2,
SLC1A2, KCNJ5, KCNMB4, HCN2, SLC1A6, SLC8A2, ABCC8, PKD2, LRRC38, KCNB1, KCNJ18, KCNK3, SCN7A, MT-ATP6, KCNA5, ATP1A2, COX4I2

Set: PMC8226033-Table 8.XLSX-MF-Down-Unnamed 6
Study: PMC8226033
